# congenital myopathy 29

Organism: Caenorhabditis elegans
Source: Alliance of Genome Resources disease annotations
Evidence codes: IEA electronic annotation

A congenital myopathy characterized by hypotonia, distal joint contractures, and early respiratory and feeding difficulties that has material basis in homozygous or compound heterozygous mutation in the dystonin gene on chromosome 6p12.

Associated genes (1):
- vab-10 (Calponin-homology (CH) domain-containing protein;GAR domain-containing protein;Microtubule-actin cross-linking factor 1;Nesprin-1;Spectrin beta chain): implicated via orthology, IEA based on DST (Hsa)

Identifier: DOID:0061260
Synonyms: congenital myopathy 28 with contractures; congenital myopathy 29 with contractures
Parent terms: is a autosomal recessive disease; is a congenital myopathy
